microtubule end
Bos taurus, Gene Ontology annotations

Any end of a microtubule. Microtubule ends differ in that the so-called microtubule plus-end is the one that preferentially grows by polymerization, with respect to the minus-end.

Identifier: GO:1990752
Parent terms: is a cellular anatomical structure; part of microtubule
Child terms with annotated genes: microtubule plus-end (16); microtubule minus-end (4); mitotic spindle astral microtubule end (2)
Aspect: cellular component
Evidence codes: IBA biological aspect of ancestor; IEA electronic annotation

Genes annotated directly (3):
- NAV3 (neuron navigator 3): colocalizes with, IBA; IEA
- CAMSAP2 (calmodulin regulated spectrin associated protein family member 2): located in, IEA
- KIF18B (kinesin family member 18B): located in, IEA

Further genes annotated to more specific terms (19):
- GAS2L2 (growth arrest specific 2 like 2)
- KIF2C (kinesin family member 2C)
- CKAP5 (cytoskeleton associated protein 5)
- MAPRE3 (microtubule associated protein RP/EB family member 3)
- NCKAP5L (NCK associated protein 5 like)
- GAS2L1 (growth arrest specific 2 like 1)
- TBCB (tubulin folding cofactor B)
- ABRAXAS2 (abraxas 2, BRISC complex subunit)
- CLIP2 (CAP-Gly domain containing linker protein 2)
- TUBA1A (tubulin, alpha 1a)
- MISP (mitotic spindle positioning)
- SPAG5 (sperm associated antigen 5)
- CAMSAP1 (calmodulin regulated spectrin associated protein 1)
- MAPRE1 (microtubule associated protein RP/EB family member 1)
- SVIL (supervillin)
- SLAIN2 (SLAIN motif family member 2)
- MAPRE2 (microtubule associated protein RP/EB family member 2)
- KNSTRN (kinetochore localized astrin (SPAG5) binding protein)
- CLIP3 (CAP-Gly domain containing linker protein 3)
